# PPIL3

Organism: Homo sapiens
Source: miEAA, miRTarBase mature

microRNAs (23):
hsa-miR-1185-1-3p hsa-let-7b-3p hsa-miR-5011-5p hsa-let-7a-3p hsa-let-7f-2-3p hsa-miR-3144-3p hsa-miR-875-5p hsa-miR-5007-3p hsa-miR-579-3p hsa-miR-1185-2-3p hsa-miR-103b hsa-miR-4789-3p hsa-miR-466 hsa-miR-8060 hsa-miR-98-3p hsa-miR-5696 hsa-miR-664b-3p hsa-miR-6853-3p hsa-miR-4670-3p hsa-miR-4729 hsa-miR-4789-5p hsa-let-7f-1-3p hsa-miR-4643
